PMC11801220-NIHMS2038999-supplement-16.xlsx-Exc-MAFA-gene_MAFA
Homo sapiens, Harmonizome dataset Rummagene Transcription Factor Associations 2026

Study: PMC11801220
Set type: transcription factor
Association: gene-transcription factor associations from automated text-mining of biomedical literature
Measurement: association by text-mining

Genes (306):
TMEM132B, KCNQ5, WDFY2, MMD, BCL2L11, DNM1L, VWA8, SRPX2, ST6GALNAC5, DLG2, CHRM3, KCNMB2, KCNAB1, TMEM132D, FAT4, LANCL1, PLD5, LAMP5, MYO10, SPAG16, RAPGEF5, SLC39A8, UNC5D, PEAK1, NTN4,
ANKRD44, DGKG, GRIN2A, LRRC7, PLEKHH2, SLIT2, FGFR1, CAMK1D, RHOBTB3, SON, KCND2, TRHDE, THRB, DGKH, CERS4, ELOVL5, SCN4B, DPP6, GOLGA4, ROBO1, VIPR2, ANO3, COL11A1, EPHA7, ZNF804A,
TEX2, CACNA1A, SPATS2L, DOK6, LRP8, BRWD1, PDE7B, RBM17, RBFOX1, PAH, CNTN3, CHGB, RERE, AHI1, ACTN2, YME1L1, SLC24A4, CHSY3, AHDC1, VWC2L, RYR2, RBMS3, GRM7, ZBTB20, GABRB2,
MYT1L, CPS1, CPNE4, SLC35G1, MGAT4C, STAC, CHRM2, ANK3, PLXDC2, HDAC9, FKBP9, SORCS1, DDR2, SH3KBP1, DOK5, ANO4, LRRTM4, SRRM4, RHBDL3, SYT6, FHOD3, SF1, EPHA5, TNRC6C, TNIK,
PDK3, LONRF1, CSMD2, KIAA1549L, KCNH5, ADCY2, DLGAP3, OVGP1, PKP4, ARHGAP32, SHISA6, RPS6KA2, WSCD2, ZNF385B, PHLDA1, SLITRK1, VSNL1, TMEM163, RYR1, AUTS2, SFMBT2, PARD3B, ABCA8, GPR158, GAS7,
PCSK2, CALCRL, ZMAT4, FRMD4B, FAR2, KCNC2, TSPAN6, GRIN3A, LINGO2, NSG1, LAMB1, PENK, NAP1L1, CAP2, NSG2, SDK2, NXPH1, ERBB4, ASAP1, TSPAN13, MPPED2, KHDRBS2, LRRC4C, PREX2, NTRK2,
PEX5L, NOS1AP, UNC79, CDH8, PDE4D, PTPRT, FLRT2, CACNA2D3, HECW1, CACNB4, ZNF804B, SLC35F3, ACSL4, LAMA5, ADARB1, AGBL4, THSD4, PLPPR5, AMOTL1, ATP1B1, ZSWIM5, LGI2, SPON1, MAOB, TSHZ2,
COL6A2, MYO1E, KCNT2, TMX3, CSMD3, PCDH9, TTC39C, C1QTNF7, NRXN3, KCNIP1, RBMS1, CALM2, ZNF536, ME1, TLN2, PCDH15, METTL24, LRRN2, GRID2, NCOA1, DSEL, CNTNAP2, FAM135B, HMCN1, SETBP1,
MATN2, ASTN1, GRIA1, EXT1, PLXNA4, DCC, MBNL2, RHPN1, PDZRN3, CRADD, MTUS2, SV2C, MYO16, GABRB3, PRICKLE2, NFASC, KLHL29, CAMK2A, OSBPL6, SYNE2, BCL11B, ZNF608, COL6A1, GRIP1, NAV3,
APP, B3GAT1, SGCZ, AP1B1, SPOCK3, MAML2, XKR4, DSCAM, COL25A1, IL1RAPL1, ZC3H15, NXPE4, SH3PXD2A, CDH13, DACH2, MEIS1, NRXN1, ATP8A1, GFRA1, PDGFRB, BCL11A, GALNT10, SLC8A1, SEMA6D, NRIP3,
SERPINE2, CSMD1, NRP1, CELF4, CPNE5, YPEL2, GPC5, NTM, UBR5, UBE2QL1, ARHGAP20, VAT1L, TPM1, EDIL3, JPH4, PPP3CA, PDS5B, DSCAML1, CDH4, RGS6, KCNMA1, PKD2, B3GALT5, EFNA5, CDK7,
CELF2, RIMS2, GRIN2B, SGK1, CHRDL2, LIMCH1, SH3PXD2B, CASK, DPP10, KLF12, DOCK10, CRY2, PLCB1, TRPM3, SYT9, CHD4, CLVS1, PTPRR, EBF1, SOCS2, PITPNC1, LRP1B, ARHGEF28, RASGRF2, ADCY8,
CDC42, TRPC4AP, NCAM2, PHKA2, AJAP1, OTOF
